Lymphopenia
Homo sapiens, DisGeNET, curated associations

UMLS: C0024312
Class: Disease or Syndrome

Associated genes (7):
- SGPL1 (sphingosine-1-phosphate lyase 1): score 0.41; GENOMICS_ENGLAND; 1 papers
- IL7 (interleukin 7): score 0.40; CTD; 1 papers
- HOXD13 (homeobox D13): score 0.30; CTD; 1 papers
- IL1B (interleukin 1 beta): score 0.30; CTD; 1 papers
- NUP98 (nucleoporin 98 and 96 precursor): score 0.30; CTD; 1 papers
- ATG5 (autophagy related 5): score 0.30; CTD; 1 papers
- ATG7 (autophagy related 7): score 0.30; CTD; 1 papers
